# tripeptide import across plasma membrane

Organism: Mus musculus
Source: Gene Ontology annotations
Aspect: biological process
Evidence codes: ISO sequence orthology; ISS sequence or structural similarity

The directed movement of a tripeptide from outside of a cell, across the plasma membrane and into the cytosol.

Genes annotated directly (1):
- Slc15a2 (solute carrier family 15 (H+/peptide transporter), member 2): involved in, ISS; ISO

Identifier: GO:0140207
Parent terms: is a tripeptide transmembrane transport; is a oligopeptide import across plasma membrane
